positive regulation of morphogenesis of an epithelium (GO:1905332)
Rattus norvegicus, miEAA, GO Annotations indirect mature

microRNAs (1):
rno-miR-1-3p
